GO term: regulation of actin cytoskeleton organization by cell-cell adhesion
Species: Mus musculus
Database: Gene Ontology annotations
Description: Any cell-cell adhesion process that modulates the formation, arrangement of constituent parts, or disassembly of cytoskeletal structures comprising actin filaments and their associated proteins.
Identifier: GO:0090138
Synonyms: regulation of actin cytoskeleton organisation by cell-cell adhesion
Parent terms: is a regulation of actin cytoskeleton organization; is a cell-cell adhesion
Aspect: biological process
Evidence codes: IMP mutant phenotype

Genes annotated directly (1):
- Jam3 (junction adhesion molecule 3): acts upstream of or within, IMP (regulates actin cytoskeleton organization) PMID:15372036
